Transcription factor: NEUROD1 (neuronal differentiation 1)
Species: Homo sapiens
Database: ChEA3 tissue library, prostate
Content: genes co-expressed with the factor in samples of this tissue

Co-expressed genes (300):
NEUROD2 GDPGP1 SHOX KCNJ2 LRRC69 MLLT3 LCMT2 TNFSF13B GMFB CNNM2 ATAD3C BTBD7P1 UBE2W RNF168 RP11-44M6.3 RRP15 SOX11 KCNJ15 FAM184B LMOD3 WIPF2 RPSAP48 PLEKHA3 DOCK7 RP11-38O23.4
ZC3H8 MOG FAABTP SLITRK4 PRRG3 PAQR8 HEPACAM TTC28 FLVCR1 S1PR2 RNF24 ZNF419 ME2 BTN3A2 TPH1 RP4-569D19.5 TNPO1 CADM1 RIPOR2 KCNJ3 NPM1P40 NCALD PCDHGA10 BICC1 CEBPZOS
ANKRD54 SKIL FBXL18 RAB12 NEGR1 STRIP2 HYCC1 PHACTR1 SINHCAFP3 USP8 HNRNPA1P54 LRAT SLC13A5 CNOT6L YIPF4 CTD-2062F14.2 PSG2 ZNG1C CXCL14 EI24 PLCE1 RP11-157L3.11 IDH2 ZNF397 PPARA
MARVELD2 AC092933.4 FOXP1 B3GAT2 NDUFV3 ZNF302 MAFF GPM6A RO60 SLC25A48 FGF23 GPR85 SSTR2 PARD6B KLLN DNASE1 FAM180B OXA1L PAQR7 RP11-24B13.2 COX6CP6 RP5-1052M9.1 RP11-113I24.1 EFNA5 ZNF121
CHST5 SLITRK5 PURA SPDYE7P SLC5A2 NEDD9 CTC-479C5.12 DPP6 RP11-325O24.5 RPS6KA6 RP5-928E24.4 GBP1P1 PPM1N AC111200.2 ITFG2 RP1-296G17.3 RP11-734E19.1 SLC60A2P1 RP11-93O17.2 RP11-354K4.1 HMGN1P14 ABL2 MTND4P30 RP11-480O10.2 TRIM13
RP11-737O24.3 MGC2752 BRICD5 PIPSL SIX3 MYO10 RP11-130L8.3 SRPK2P1 GABBR2 SUN3 PHKG1 RMND5B RPL23AP38 MSX1 DGCR6 RP11-315D16.2 RPL23AP57 KIN AC008686.1 BRD7P2 DNAJC17 SHC1P2 MESD RP11-23E10.4 MORC2
CSTL1 RPL21P122 FOXH1 GS1-309P15.4 RP11-290O12.1 DEGS2 AIPL1 RP11-90O23.1 BMPR1B RP11-10G12.2 RPGRIP1 NPM1P4 KRTAP5-4 RP4-785G19.2 LL0XNC01-131B10.2 PTGDR2 NR1I3 FAM124A LYPD4 RPL12P12 GOLM2 GPR82 RP11-345J4.5 YWHAEP1 GP1BB
RPL13AP6 AP1M1 TBCAP3 RPL12P27 HMGB1P1 SLC2A11 RNASEK-C17orf49 ZNF257 RP11-820K3.2 CRLF2 RPL5P9 MAVS RP11-434D2.9 CCDC74BP1 POLR1G TEKT3 ARID3A HMGN1P37 FUZ AL354828.1 FAM221B RP11-36C20.1 ZNF791 CCL15 RP11-583F2.1
RP11-43P5.1 THOC2 PDGFA DGAT1 POLD4 ST13P15 C5orf63 PPP1R27 ST13P2 RSPH9 EMILIN3 RP11-692M12.5 RPL5P24 B3GNT4 SH2D7 RPL12P13 CTU1 SMDT1 FOXP3 P2RY11 RPS8P10 RP11-48B14.1 RP11-983G14.3 FAM133DP RP11-542C16.2
SYT14 ANKRD19P DND1 METRN FGF8 PPP1R14D FUT2BP SLA2 RP11-628J14.1 RPL12P42 MYL10 GINS2 CABP7 CD47 DHRS7B PSMD10P2 CTC-484M2.1 COA8 CMB9-22P13.1 AD000671.6 RP11-701I24.1 DNASE2 AC091492.2 RPL5P12 RPF2
SHCBP1L QTGAL PRXL2C EIF5AL1 CELF4 SLC49A3 ZNF90P3 RAD9A DDX25 YBX1P1 GRK4 RNASEH2B FRG1CP TMEM239 PIGM RP11-44D5.1 NAP1L6P SLC39A4 HMGN1P38 RPSAP75 ARL14EP TRIML2 HOATZ RP11-3B12.4 NABP1
MIEN1 NEK5 ARHGAP19-SLIT1 PTGIR CTD-2192J16.22 SNRNP35 TTC36 RP11-356M20.2 DBIL5P CWF19L2 CTD-2026D20.3 CTD-2090I13.3 IRF2BPL AC004953.1 ZNF414 BCDIN3D KCTD19 MMP24 MTATP6P20 TIMM50 CTC-260F20.3 SLC13A1 TTC39C MMAB AC009950.1
